Organism: Rattus norvegicus
Source: Enrichr library MoTrPAC 2023
Set type: genes responding to endurance training in rat tissues
Resource: https://motrpac-data.org/

Up-regulated or higher (10):
- Slc28a3 (solute carrier family 28 member 3)
- Hmgcs2 (3-hydroxy-3-methylglutaryl-CoA synthase 2)
- Adgrf2 (adhesion G protein-coupled receptor F2)
- Fam20c (FAM20C, golgi associated secretory pathway kinase)
- Glycam1 (glycosylation dependent cell adhesion molecule 1)
- LOC108348081
- Vkorc1l1 (vitamin K epoxide reductase complex subunit 1L1)
- Ca2 (carbonic anhydrase 2)
- Csn1s2b (casein alpha s2-like B)
- Mmp11 (matrix metallopeptidase 11)

Down-regulated or lower (5):
AABR07065886.1 AABR07034273.1 Tmem132b Mboat7 Dgat2l6

Gene set: T70-White-Adipose Female 2W
